Phenotype: resistance to chemicals: decreased (rhodamine 700)
Species: Saccharomyces cerevisiae S288C
Database: Saccharomyces Genome Database phenotype annotations
Parent terms: is a resistance to chemicals: decreased

Genes whose perturbation gives this phenotype (1):
- SEC24 (COPII subunit SEC24): reduction of function, classical genetics PMID:17615300
